RNA degradation
Mus musculus, miEAA, KEGG mature

microRNAs (122):
mmu-let-7b-5p, mmu-miR-10a-5p, mmu-miR-10b-5p, mmu-miR-1188-5p, mmu-miR-1190, mmu-miR-1192, mmu-miR-1195, mmu-miR-124-3p, mmu-miR-129-1-3p, mmu-miR-129-2-3p, mmu-miR-129-5p, mmu-miR-132-3p, mmu-miR-139-5p, mmu-miR-149-5p, mmu-miR-15a-5p, mmu-miR-17-5p, mmu-miR-181a-5p, mmu-miR-1892, mmu-miR-1897-5p, mmu-miR-1958, mmu-miR-19b-3p, mmu-miR-1a-3p, mmu-miR-204-5p, mmu-miR-208a-5p, mmu-miR-211-5p,
mmu-miR-218-5p, mmu-miR-2183, mmu-miR-24-3p, mmu-miR-25-3p, mmu-miR-26a-5p, mmu-miR-27a-3p, mmu-miR-27b-3p, mmu-miR-290a-5p, mmu-miR-292a-5p, mmu-miR-297a-5p, mmu-miR-297b-5p, mmu-miR-297c-5p, mmu-miR-298-5p, mmu-miR-301b-3p, mmu-miR-3058-5p, mmu-miR-3064-5p, mmu-miR-3065-5p, mmu-miR-3074-1-3p, mmu-miR-3082-5p, mmu-miR-3085-3p, mmu-miR-3087-3p, mmu-miR-3089-5p, mmu-miR-3097-3p, mmu-miR-30a-5p, mmu-miR-30b-5p,
mmu-miR-30c-5p, mmu-miR-30d-5p, mmu-miR-30e-5p, mmu-miR-3108-5p, mmu-miR-3112-5p, mmu-miR-32-5p, mmu-miR-324-3p, mmu-miR-329-3p, mmu-miR-335-3p, mmu-miR-337-3p, mmu-miR-339-5p, mmu-miR-340-5p, mmu-miR-342-3p, mmu-miR-343, mmu-miR-344d-3p, mmu-miR-344e-3p, mmu-miR-3470b, mmu-miR-3473d, mmu-miR-362-3p, mmu-miR-362-5p, mmu-miR-363-3p, mmu-miR-367-3p, mmu-miR-376b-3p, mmu-miR-377-3p, mmu-miR-380-3p,
mmu-miR-384-5p, mmu-miR-3966, mmu-miR-3967, mmu-miR-410-3p, mmu-miR-425-5p, mmu-miR-431-5p, mmu-miR-466d-5p, mmu-miR-466i-5p, mmu-miR-466k, mmu-miR-466l-3p, mmu-miR-466l-5p, mmu-miR-466m-3p, mmu-miR-466n-3p, mmu-miR-466o-3p, mmu-miR-466q, mmu-miR-470-5p, mmu-miR-495-3p, mmu-miR-509-5p, mmu-miR-5101, mmu-miR-5121, mmu-miR-5123, mmu-miR-5125, mmu-miR-5135, mmu-miR-539-5p, mmu-miR-546,
mmu-miR-590-3p, mmu-miR-665-3p, mmu-miR-669b-5p, mmu-miR-669d-5p, mmu-miR-669e-5p, mmu-miR-673-5p, mmu-miR-674-5p, mmu-miR-694, mmu-miR-703, mmu-miR-706, mmu-miR-709, mmu-miR-717, mmu-miR-758-3p, mmu-miR-759, mmu-miR-767, mmu-miR-770-5p, mmu-miR-7b-5p, mmu-miR-802-5p, mmu-miR-804, mmu-miR-883a-5p, mmu-miR-92a-3p, mmu-miR-92b-3p
